Organism: Mus musculus
Source: MSigDB 2026.2.Mm, GO biological process

Members (123):
- Zc3h12a (zinc finger CCCH type containing 12A)
- Cd81 (CD81 antigen)
- Opa1 (OPA1, mitochondrial dynamin like GTPase)
- Cbfb (core binding factor beta)
- Anxa1 (annexin A1)
- Rc3h1 (RING CCCH (C3H) domains 1)
- Cd28 (CD28 antigen)
- Rasal3 (RAS protein activator like 3)
- Ap3d1 (adaptor-related protein complex 3, delta 1 subunit)
- Il4 (interleukin 4)
- Zap70 (zeta-chain (TCR) associated protein kinase)
- Il12rb1 (interleukin 12 receptor, beta 1)
- Ager (advanced glycosylation end product-specific receptor)
- Nckap1l (NCK associated protein 1 like)
- Il12rb2 (interleukin 12 receptor, beta 2)
- Gimap3 (GTPase, IMAP family member 3)
- Loxl3 (lysyl oxidase-like 3)
- Hlx (H2.0-like homeobox)
- Hmgb1 (high mobility group box 1)
- Rara (retinoic acid receptor, alpha)
- Ihh (Indian hedgehog)
- Nfkbid (nuclear factor of kappa light polypeptide gene enhancer in B cells inhibitor, delta)
- Ccr7 (C-C motif chemokine receptor 7)
- Cd300a (CD300A molecule)
- Nfkbiz (nuclear factor of kappa light polypeptide gene enhancer in B cells inhibitor, zeta)
- Brd4 (bromodomain containing 4)
- Il18 (interleukin 18)
- Dapl1 (death associated protein-like 1)
- Itpkb (inositol 1,4,5-trisphosphate 3-kinase B)
- Ikzf1 (IKAROS family zinc finger 1)
- Tnfrsf14 (tumor necrosis factor receptor superfamily, member 14 (herpesvirus entry mediator))
- Tnfsf4 (tumor necrosis factor (ligand) superfamily, member 4)
- Cd244a (CD244 molecule A)
- Prkcz (protein kinase C, zeta)
- Socs5 (suppressor of cytokine signaling 5)
- Ap3b1 (adaptor-related protein complex 3, beta 1 subunit)
- Twsg1 (twisted gastrulation BMP signaling modulator 1)
- Tyk2 (tyrosine kinase 2)
- Gpr65 (G-protein coupled receptor 65)
- Zfp683 (zinc finger protein 683)
- Cd24a (CD24a antigen)
- Il2 (interleukin 2)
- Cd55 (CD55 molecule, decay accelerating factor for complement)
- Smad7 (SMAD family member 7)
- Sh3rf1 (SH3 domain containing ring finger 1)
- Pnp (purine-nucleoside phosphorylase)
- Cd44 (CD44 antigen)
- Xcl1 (chemokine (C motif) ligand 1)
- Foxp3 (forkhead box P3)
- Prdm1 (PR domain containing 1, with ZNF domain)
- Adora2a (adenosine A2a receptor)
- Ptprc (protein tyrosine phosphatase receptor type C)
- Hsph1 (heat shock 105kDa/110kDa protein 1)
- Cd80 (CD80 antigen)
- Sash3 (SAM and SH3 domain containing 3)
- Brd2 (bromodomain containing 2)
- Btla (B and T lymphocyte associated)
- Nkap (NFKB activating protein)
- Syk (spleen tyrosine kinase)
- Il27 (interleukin 27)
- Ccl19 (C-C motif chemokine ligand 19)
- Jak3 (Janus kinase 3)
- Cd55b (CD55 molecule, decay accelerating factor for complement B)
- Ripk2 (receptor (TNFRSF)-interacting serine-threonine kinase 2)
- Il12a (interleukin 12a)
- Prkcq (protein kinase C, theta)
- Runx1 (runt related transcription factor 1)
- Cblb (Cbl proto-oncogene b)
- Il2rg (interleukin 2 receptor, gamma chain)
- Lgals3 (lectin, galactose binding, soluble 3)
- Pf4 (platelet factor 4)
- Rhoa (ras homolog family member A)
- Cd69 (CD69 antigen)
- Runx3 (runt related transcription factor 3)
- Ep300 (E1A binding protein p300)
- Hfe (homeostatic iron regulator)
- Arg2 (arginase type II)
- Cd83 (CD83 antigen)
- Rc3h2 (ring finger and CCCH-type zinc finger domains 2)
- Zbtb7b (zinc finger and BTB domain containing 7B)
- Crtam (cytotoxic and regulatory T cell molecule)
- Itch (itchy, E3 ubiquitin protein ligase)
- Ccr2 (C-C motif chemokine receptor 2)
- Cd1d1 (CD1d1 antigen)
- Tnfsf18 (tumor necrosis factor (ligand) superfamily, member 18)
- Blm (Bloom syndrome, RecQ like helicase)
- Kcnk18 (potassium channel, subfamily K, member 18)
- Stat5a (signal transducer and activator of transcription 5A)
- Il4ra (interleukin 4 receptor, alpha)
- Il12b (interleukin 12b)
- Il6 (interleukin 6)
- Tgfbr2 (transforming growth factor, beta receptor II)
- Shb (src homology 2 domain-containing transforming protein B)
- Bcl6 (B cell leukemia/lymphoma 6)
- Ascl2 (achaete-scute family bHLH transcription factor 2)
- Lgals9 (lectin, galactose binding, soluble 9)
- Tbx21 (T-box 21)
- Slc4a2 (solute carrier family 4 (anion exchanger), member 2)
- Irgm1 (immunity-related GTPase family M member 1)
- Mapk8ip1 (mitogen-activated protein kinase 8 interacting protein 1)
- Vsir (V-set immunoregulatory receptor)
- Shh (sonic hedgehog signaling molecule)
- Ptpn22 (protein tyrosine phosphatase, non-receptor type 22 (lymphoid))
- Tgfb1 (transforming growth factor, beta 1)
- Zfp35 (zinc finger protein 35)
- Malt1 (MALT1 paracaspase)
- Nlrp3 (NLR family, pyrin domain containing 3)
- Cd160 (CD160 antigen)
- Irf1 (interferon regulatory factor 1)
- Gata3 (GATA binding protein 3)
- Socs1 (suppressor of cytokine signaling 1)
- Jak2 (Janus kinase 2)
- Gimap5 (GTPase, IMAP family member 5)
- Mir301 (microRNA 301)
- Ada (adenosine deaminase)
- Lgals1 (lectin, galactose binding, soluble 1)
- Cd3e (CD3 antigen, epsilon polypeptide)
- Il23a (interleukin 23, alpha subunit p19)
- Mir326 (microRNA 326)
- Gli3 (GLI-Kruppel family member GLI3)
- Cd274 (CD274 antigen)
- Tarm1 (T cell-interacting, activating receptor on myeloid cells 1)
- Klhl25 (kelch-like 25)

Gene set: GOBP_REGULATION_OF_ALPHA_BETA_T_CELL_ACTIVATION
regulation of alpha-beta T cell activation
Exact source: GO:0046634
